# MAST1 (microtubule associated serine/threonine kinase 1)

Organism: Homo sapiens
Source: KEA3, Cheng.PPI library
Content: binding partners compiled by Cheng and colleagues

Interacting proteins (35):
- FBXW4 (F-box and WD repeat domain containing 4)
- PSEN2 (presenilin 2)
- OGA (O-GlcNAcase)
- LONP1 (lon peptidase 1, mitochondrial)
- EXOSC1 (exosome component 1)
- CYP2C8 (cytochrome P450 family 2 subfamily C member 8)
- RNLS (renalase, FAD dependent amine oxidase)
- EGFR (epidermal growth factor receptor)
- AP1M2 (adaptor related protein complex 1 subunit mu 2)
- PTEN (phosphatase and tensin homolog)
- DNAJB1 (DnaJ heat shock protein family (Hsp40) member B1)
- A2M (alpha-2-macroglobulin)
- ECSIT (ECSIT signaling integrator)
- IFIT3 (interferon induced protein with tetratricopeptide repeats 3)
- RAB3D (RAB3D, member RAS oncogene family)
- BLMH (bleomycin hydrolase)
- STAMBPL1 (STAM binding protein like 1)
- SCN9A (sodium voltage-gated channel alpha subunit 9)
- PRAM1 (PML-RARA regulated adaptor molecule 1)
- RAD23A (RAD23 nucleotide excision repair protein A)
- CDK5 (cyclin dependent kinase 5)
- APP (amyloid beta precursor protein)
- IFIT5 (interferon induced protein with tetratricopeptide repeats 5)
- NOS3 (nitric oxide synthase 3)
- RPP30 (ribonuclease P/MRP subunit p30)
- EXOC6 (exocyst complex component 6)
- RAB3A (RAB3A, member RAS oncogene family)
- CYP2C9 (cytochrome P450 family 2 subfamily C member 9)
- SNTA1 (syntrophin alpha 1)
- PRDX2 (peroxiredoxin 2)
- LOXL4 (lysyl oxidase like 4)
- APOE (apolipoprotein E)
- FBXL12 (F-box and leucine rich repeat protein 12)
- ELAVL3 (ELAV like RNA binding protein 3)
- SNTB2 (syntrophin beta 2)
